# KICSTOR complex

Organism: Bos taurus
Source: Gene Ontology annotations
Aspect: cellular component
Evidence codes: IBA biological aspect of ancestor; IEA electronic annotation; ISS sequence or structural similarity

A protein complex that regulates the TORC1 signaling pathway in response to nutrients. The KICSTOR complex is composed of KPTN, ITFG2, C12orf66 and SZT2.

Genes annotated directly (4):
- ITFG2 (integrin alpha FG-GAP repeat containing 2): part of, IEA; ISS; IBA
- KICS2 (KICSTOR subunit 2): part of, IBA; IEA
- KPTN (kaptin, actin binding protein): part of, IEA
- SZT2 (SZT2 subunit of KICSTOR complex): part of, IBA

Identifier: GO:0140007
Parent terms: is a protein-containing complex
